Organism: Xenopus tropicalis
Source: Alliance of Genome Resources disease annotations
Evidence codes: IEA electronic annotation

Associated genes (1):
- tnik (TRAF2 and NCK interacting kinase): implicated via orthology, IEA based on TNIK (Hsa)

Disease: autosomal recessive intellectual developmental disorder 54
An autosomal recessive intellectual developmental disorder that has material basis in homozygous mutation in the TNIK gene on chromosome 3q26.
Identifier: DOID:0081216
Synonyms: intellectual developmental disorder 54; INTELLECTUAL DISABILITY, AUTOSOMAL RECESSIVE 54; Mental Retardation, Autosomal Recessive 54; MRT54; TNIK-RELATED CONDITION; TNK1-RELATED CONDITION
Parent terms: is a autosomal recessive intellectual developmental disorder
